Organism: Homo sapiens
Source: MSigDB 2026.2.Hs, Human Phenotype Ontology

Members (23):
- MYD88 (MYD88 innate immune signal transduction adaptor)
- MGAT2 (alpha-1,6-mannosyl-glycoprotein 2-beta-N-acetylglucosaminyltransferase)
- WAS (WASP actin nucleation promoting factor)
- PTCRA (pre T cell antigen receptor alpha)
- PTPRC (protein tyrosine phosphatase receptor type C)
- RELB (RELB proto-oncogene, NF-kB subunit)
- DCLRE1C (DNA cross-link repair 1C)
- BCL11B (BCL11 transcription factor B)
- JAK3 (Janus kinase 3)
- AK2 (adenylate kinase 2)
- ZAP70 (zeta chain of T cell receptor associated protein kinase 70)
- RMRP (RNA component of mitochondrial RNA processing endoribonuclease)
- STAT1 (signal transducer and activator of transcription 1)
- TTC7A (tetratricopeptide repeat domain 7A)
- RFXAP (regulatory factor X associated protein)
- IL2RG (interleukin 2 receptor subunit gamma)
- NHEJ1 (non-homologous end joining factor 1)
- RAG2 (recombination activating 2)
- ITPR3 (inositol 1,4,5-trisphosphate receptor type 3)
- KLHDC8B (kelch domain containing 8B)
- COPG1 (coat protein complex I subunit gamma 1)
- MCM10 (minichromosome maintenance 10 replication initiation factor)
- RAG1 (recombination activating 1)

Gene list: HP_IMPAIRED_PHYTOHEMAGGLUTININ_INDUCED_T_LYMPHOCYTE_TRANSFORMATION
Impaired phytohemagglutinin-induced T lymphocyte transformation. Def: A reduced rate of T lymphocyte transformation in response to in vitro stimulation to the mitogen phytohemagglutinin (PHA). Following PHA stimulation, T cells normally undergo morphological and biochemical alterations that reflect the transformation into lymphoblasts. There are several methods for quantifying this effect including measuring the uptake of the radioactive marker 3H-TdR, methyl thiazolyl tetrazolium colorimetric analysis (MTT assay), and morphological examination under the microscope or using a hematology analyzer. Various types of stimulation index compare the amount of proliferation between treated and control cells. An impaired test refers to a result in which the amount of stimulation is subnormal. [PMID:36393975]
Exact source: HP:0025834
